Drugs and their targets in the Therapeutic Target Database (DSigDB)
Organism: Homo sapiens

CHEMBL1256163: inhibitor of EPHX2
CHEMBL216287: inhibitor of EPHX2
CHEMBL192293: inhibitor of EPHX2
CHEMBL563527: inhibitor of EPHX2
CHEMBL561382: inhibitor of EPHX2
CHEMBL192523: inhibitor of EPHX2
N-cyclohexyl-2-(4-methoxyphenyl)acetamide: inhibitor of EPHX2
CHEMBL1257632: inhibitor of EPHX2
N-(3,3-diphenylpropyl)benzamide: inhibitor of EPHX2
2-cyclohexyl-N-phenylacetamide: inhibitor of EPHX2
CHEMBL439577: inhibitor of EPHX2
CHEMBL551900: inhibitor of EPHX2
CHEMBL66498: inhibitor of EPHX2
CHEMBL245127: inhibitor of EPHX2
CHEMBL1257514: inhibitor of EPHX2
CHEMBL568773: inhibitor of EPHX2
ASN 06482309: inhibitor of EPHX2
CHEMBL193888: inhibitor of EPHX2
CHEMBL245143: inhibitor of EPHX2
CHEMBL560029: inhibitor of EPHX2
CHEMBL1257756: inhibitor of EPHX2
CHEMBL195796: inhibitor of EPHX2
1-adamantan-1-yl-3-(2-hydroxyethyl)urea: inhibitor of EPHX2
1-cyclohexyl-3-(3-phenylpropyl)urea: inhibitor of EPHX2
CHEMBL386820: inhibitor of EPHX2
CHEMBL558485: inhibitor of EPHX2
CHEMBL561479: inhibitor of EPHX2
CHEMBL560026: inhibitor of EPHX2
CHEMBL245144: inhibitor of EPHX2
1,3-Dicyclohexylurea: inhibitor of EPHX2
CHEMBL551899: inhibitor of EPHX2
CHEMBL565028: inhibitor of EPHX2
CHEMBL550898: inhibitor of EPHX2
CHEMBL242592: inhibitor of EPHX2
CHEMBL192273: inhibitor of EPHX2
CHEMBL397197: inhibitor of EPHX2
CHEMBL220415: inhibitor of EPHX2
6-{[(CYCLOHEXYLAMINO)CARBONYL]AMINO}HEXANOIC ACID: inhibitor of EPHX2
CHEMBL222080: inhibitor of EPHX2
N-Cyclohexyl-2-phenylacetamide: inhibitor of EPHX2
